Organism: Mus musculus
Source: miEAA, miRTarBase mature

microRNAs (20):
- mmu-miR-1198-5p
- mmu-miR-466i-5p
- mmu-miR-297b-5p
- mmu-miR-297c-5p
- mmu-miR-511-3p
- mmu-miR-297a-5p
- mmu-miR-466k
- mmu-miR-466a-5p
- mmu-miR-466l-5p
- mmu-miR-329-3p
- mmu-miR-804
- mmu-miR-466n-5p
- mmu-miR-362-3p
- mmu-miR-669n
- mmu-miR-466e-5p
- mmu-miR-592-5p
- mmu-miR-466p-5p
- mmu-miR-1187
- mmu-miR-466d-5p
- mmu-miR-466i-3p

microRNA set: Gcnt4
